GO term: citrate synthase activity
Species: Saccharomyces cerevisiae S288C
Database: Gene Ontology annotations
Description: Catalysis of the reaction: acetyl-CoA + H2O + oxaloacetate = citrate + CoA.
Identifier: GO:0036440
Synonyms: citrate (Re)-synthase activity; citrate (Si)-synthase activity
Parent terms: is a acyltransferase activity, acyl groups converted into alkyl on transfer
Aspect: molecular function
Evidence codes: EXP inferred from experiment; IBA biological aspect of ancestor; IDA direct assay; IEA electronic annotation; IGI genetic interaction; IMP mutant phenotype; RCA reviewed computational analysis

Genes annotated directly (3):
- CIT1 (citrate (Si)-synthase CIT1): enables, IDA PMID:17570335; IMP PMID:17570335; IMP PMID:2661555; IMP PMID:28076776; 4 more
- CIT2 (citrate (Si)-synthase CIT2): enables, IDA PMID:2181273; IGI with CIT1 PMID:2181273; EXP PMID:3023912; IEA; 4 more
- CIT3 (citrate (Si)-synthase CIT3): enables, IDA PMID:17570335; IMP PMID:17570335; IEA; IBA; 2 more
